Organism: Homo sapiens
Source: ChEA3 tissue library, muscle
Content: genes co-expressed with the factor in samples of this tissue

Co-expressed genes (300):
STT3A, ADSS2, SLC71A2, TARS1, ZFP69B, STX2, DIMT1, PDCD6IP, FAF2, SLC39A6, ARPC5, MANEA, ACTR3, SLC71A1, RBBP8, ABCE1, TMEM263, COPB1, SRP72, PRRC1, TMX3, SEC31A, MCUB, ARCN1, ZMPSTE24,
UBLCP1, C5orf15, SNX6, TMEM248, SMIM15, KDELR2, MINPP1, CAPZA1, XPOT, TMED2, XRN2, CFAP97, NRAS, GARS1, SEC23B, GNG12, RP2, RDH11, ACLY, TWF1, VANGL1, MTMR2, HSPA13, SSR1, CMTM6,
DPY19L1, BBS7, SS18, CALU, SEPTIN2, BZW1, ALDH18A1, CAPRIN1, LDAH, TOR1A, ARF6, GTF2E2, ATP11C, MTHFD1L, MGAT2, ERI1, LRRC8D, AMMECR1, MYO1B, COPB2, RBM45, SLC35B3, GLT8D1, ADAM10, MTPN,
CMTM1, SPTLC1, DSTNP1, DCAF17, MOB1A, DYRK3, AP3B1, KLHL9, YWHAB, TMEM181, SLC35B4, PHTF1, IARS1, MAP4K5, RAB8A, LRRC59, TRAM1, ACTR2, SEC24D, NIPA2, PGM3, KIAA0753, RARS1, ARFGAP3, ARFIP1,
RAP1GDS1, CSNK1G3, LZTFL1, PI4K2B, SACM1L, PRPF40A, FAM3C, SMARCAD1, TAF2, ALG2, SLC39A9, SLC25A43, SLC9B2, PGBD1, TM9SF2, KIF2A, UBE2Z, KYAT3, WDR11, RBBP9, TMEM39A, TAF1B, TM9SF3, ERLIN1, TMEM50A,
TCEA1, ELOVL5, TULP3, PSMG1, TXLNA, PPIA, GOLGA5, SUPT16H, RPE, RAP1B, IKBIP, DEGS1, EPRS1, MCTS2, SQLE, RAD18, EIF2S2, YWHAQ, PIGK, SPIN1, ALDH1L2, DTD2, CLTC, CUL4B, EIF5A2,
METTL4, SGPP1, SSB, NANP, SEC63, ORMDL1, C6orf62, GANAB, SNX7, SAR1A, TMED10, ARF4, DYNC1I2, CDR2, TMEM183A, CNN3, CORO1C, GDI2, PACC1, CEP164, DHX15, HEATR1, TRUB1, SUZ12, CAP1,
PIGM, TLCD1, PIP4K2A, SERPINB8, RIMOC1, GNB1, PRPS2, SPART, DZIP1, AIDA, ZDHHC13, NUS1, SEC61A1, TMX1, C5orf34, SLBP, YIPF5, GPX8, PSMD5, SARS1, DCLRE1B, TCP11L1, GNB4, LIMA1, ASB7,
ANKS6, SRPK2, SIGMAR1, ZNF300, FUBP3, MAP4K4, SLC30A1, RECQL, ELMOD2, PARVA, UFM1, RUVBL1, CBX3, FKTN, ADD3, EXTL2, GPRIN1, VPS41, TOM1L1, ACSL4, ERP44, TPM4, SOCS4, LMAN1, MTA2,
JRKL, KIF3B, UBP1, PDIA3, DOCK7, TDP1, PABPC1, CLIC1, AC093616.4, TBL2, UTP25, EDEM1, ARFIP2, ABI1, POT1, ACBD3, AC108463.2, PGRMC1, CDK2AP1, VPS4B, ARL6, SEC22C, GNAI3, SFXN3, CDC50A,
RHOA, PRKCI, FUCA2, CTTNBP2NL, PWP1, EXOC5, MASTL, MYOF, TMED7, ITGB1, SSR3, DCTN5, TPGS2, RCC2, TGOLN2, SLC7A11, ZWILCH, GTF2H1, CCT5, STAM2, SRPRB, ETAA1, TLCD3A, KIF7, PRMT2,
TMEM165, PIGCP1, ATP1B3, RUMY1, STX12, ACTL6A, AGPS, COPG1, VCF1, SPIN3, ELF4, SPTLC2, SCRN1, VAMP7, ODF2, PTBP3, SEPTIN10, GALNT7, FAR1, IFT56, M6PR, ZDHHC20, CPSF3, SNX14, SGTB

Transcription factor: ZFP69 (ZFP69 zinc finger protein)
